C2orf47
Homo sapiens, Harmonizome dataset Pathway Commons Protein-Protein Interactions

chromosome 2 open reading frame 47.  (NCBI Entrez Gene Database, 79568)

Link: http://www.ncbi.nlm.nih.gov/gene/79568
Set type: interacting protein
Association: protein-protein associations from low-throughput or high-throughput protein-protein interaction data
Measurement: association by data aggregation

Genes (534):
IGF2BP3, DKC1, NDUFS3, ATP1A1, TOMM70, PPP6R3, PNKD, NUP205, NIPSNAP1, RPLP2, RCN1, RAB11A, XRCC6, MLLT11, IRS4, HNRNPF, CHCHD3, NUCLEOLIN, HJURP, RAB6A, NUP85, RBBP7, ZFR, NME2, KPNA2,
PFDN2, EPHX1, RPL5, SMC4, SPTLC1, RPS14, RBM12B-AS1, ERLIN2, COPA, RPL15, CALM1, ZNF326, DDOST, BCAP31, NDUFA10, SRRM2, DHRS7B, CSE1L, GTF3C6, HADHA, HACD3, HSP90AA1, VIM, UBE2S, CCT6A,
ATP5MG, COPB1, RPSA, SEC16A, C1QBP, RPL27, MBD3, SEC61A1, ZNG1F, RPL29, PSMC2, COX6C, VAPA, GTF3C5, BAG2, PARP1, WRNIP1, DNAJB6, CCDC124, AURKB, MTA1, HIGD1A, CYB5B, ATP5PB, SLC25A1,
HNRNPD, SLC25A21, AGK, NUP153, TRAFD1, MGST3, CLPP, SNW1, RAB5C, HSPBP1, TIMMDC1, C3, COX5A, PCBP2, YWHAE, PDCD11, SRSF2, PHB1, BDH1, LYN, RPS7, RPL22, ATP5MK, RPS3A, HSPA4L,
LRPPRC, IMMT, SLC25A33, TM9SF2, CPT1A, HNRNPK, SLC25A13, VAMP3, PSMD2, TUBA1B, CAD, APP, UBE2C, PPP2R1A, NUP93, BCLAF1, NUP133, UQCRC1, HSD17B12, STT3A, RAD23A, XPO5, VDAC2, TNPO3, SDHA,
TUBB4A, EPRS1, RPL23A, GEMIN2, SV2A, RPL26, NDUFAF4, GEMIN4, LYPLAL1, NDUFS7, PABPC1, MGME1, TMED10, LMAN2, ATAD2, XPO1, CHD4, CCT2, UTP4, TOMM22, DNAJB11, ZMYM2, HAX1, PES1, TARS2,
SLC25A19, ATP5MF, MAT2A, TUBB2B, RAB21, FAM186B, RAB14, RPL17, TUBB6, CCT3, RPN1, PGRMC2, SRPRB, SMC3, HEATR1, TNPO2, AFG3L2, GCDH, ECPAS, TUBB, DNAJB2, SCO2, YBX1, STAT1, RPL35,
MCCC2, CANX, RFC3, RAB1B, TCP1, SDF2L1, RUVBL1, MAP7D1, RBBP4, CLTA, ETV5, COPG2, ACOT8, ATXN10, IRAK1, ARCN1, GLUD1, HUWE1, MARS1, EIF3H, GCN1, CCDC85C, ATP2A2, IKZF1, TNS2,
SLC25A5, STAT3, WDR33, CFL1, DDX27, PRKDC, YLPM1, NOP56, GTF3C1, TFRC, CLPX, RBM34, IFIH1, PI4KA, PRPF8, RPL6, MMS19, EIF3I, TBCD, GANAB, UFL1, SKP1, HYOU1, SLC25A12, RPL3,
SF3B3, HSP90AB1, RPLP0, RARS1, RAB7A, NOMO3, RAB10, SLC3A2, AP1G1, SLC37A4, UQCRC2, TMEM109, MDN1, KPNB1, ARL8A, TUBB2A, YBX2, IMPDH2, UTP18, AKAP8L, CCT4, AGPS, TIMM50, YBX3, PFDN5,
EIF2S1, ATXN2L, TUBA1A, SLC39A7, DHRS7, RIF1, CDIPT, CCT7, FBLN1, SDF4, HNRNPM, UBR5, UTP14A, SLC25A6, FOXK2, RANBP1, XRCC5, ATP5PO, RPL4, NME2P1, TFIP11, PFDN1, BSG, BZW1, SLC7A5,
BAX, S100A11, STAT2, SLC25A11, STAG1, FAR1, RRP12, RB1, LAMP1, H3C2, ESYT2, TMPO, RPL8, IK, AKAP8, DNAJA3, ERP44, GATAD2A, LZTR1, XAB2, HNRNPH1, SLC25A42, THOC2, TRIM28, NDUFAF3,
RANBP9, SYNGR1, H1-10, WDR74, VDAC3, PPP2R5C, PPP2R5E, NDUFA5, THRAP3, ATG2B, MYCBP2, RPL18, SLC2A1, RBM22, AIFM1, SERBP1, LETM1, PCNA, TMED2, NOP2, CHCHD6, ATP5F1C, DNAJA2, TMEM205, RPS6,
SSR3, STIP1, PNN, PPP2CB, ABHD12, PHGDH, AUP1, CYC1, HSPA6, DNAJB1, SLC16A1, CPT2, TMEM33, TUBB4B, EEF2, RPN2, PSMC5, SUGT1, TRAP1, DNAJC11, STOML2, OBI1, SON, DDB1, CHCHD4,
VDAC1, ATP5F1D, SLC25A18, HADHB, LMAN1, VAT1, SLC25A4, RBM28, TIMM23, TUBA1C, PHIP, HM13, PAXBP1, COXFA4, RBM14, RPL12, ADRM1, ST13, HSPA4, PELO, SLC1A5, NDUFA13, CCDC47, DPM1, ACIN1,
TTF2, GNB3, GIGYF1, GTF3C3, HNRNPDL, MTHFD2, ADNP, SYNE2, PML, POLR2A, OSGEP, TTC1, HNF4A, MICOS13, ATP1B3, YWHAZ, ELOB, RPL23, RPL21, ATP5PD, ACTB, RPLP1, GID8, PPP2R1B, PCYOX1,
MAGED1, SYNJ2BP, PSMD3, COX17, CEBPZ, EIF3B, SACM1L, CDC42EP1, RPS4X, GCFC2, KDELR2, EIF4A1, SF3B2, HDAC11, RFT1, LARS1, RPL31, DHCR7, HHIP, SSR1, CYB5R3, FKBP8, RRAS2, EEF1B2, ALG1,
PPAN, TTC27, CHP1, RPL24, UBC, DNAJA4, ZMPSTE24, M6PR, MLF2, FAF2, CEPT1, LAGE3, YWHAB, SCAMP3, HSPH1, XPOT, VCP, WDR6, MSH6, RPL13, DDX6, NUP98, STUB1, TXN, FOXK1,
MAD2L1, RCN2, DNAJC7, SEC22B, PFDN6, RPS28, RHBDD2, MTA2, SLC25A10, CALU, VBP1, FANCD2, MAGED2, SFXN1, DDX20, CCT5, SEC61B, ASPH, RUVBL2, TUBB3, RPL7, FANCI, RPL36, ALYREF, NDUFA8,
SMN2, PCBP1, RPL19, SSR4, DICER1, KRTCAP2, TAGLN2, ICAM1, ATP5PF, PPP6R1, WDR36, PRPF6, POLR2B, SF3A1, PSMD6, ARL2, UTP6, TNFRSF14, OSBPL8, FAM162A, EBNA1BP2, BAZ1B, PHB2, RPS27, KDM1A,
POLDIP2, TIMM10, DNTTIP2, EEF1G, DAD1, COX4I1, PGRMC1, RUNX1, PPP2CA, ELOC, IARS1, POLR2H, DNAJA1, SLC25A22, PPP6C, RCOR2, PTRH2, SLC25A3, TP53, TSC22D1, IPO7, USP7, SNRPF, CLN6, ATP5F1A,
SMC1A, TMX1, DARS1, EMD, TIMM13, ATP2A3, NAP1L1, CLPB, TECR
